GOBP_MRNA_CIS_SPLICING_VIA_SPLICEOSOME
Mus musculus, MSigDB 2026.2.Mm, GO biological process

mRNA cis splicing, via spliceosome

Exact source: GO:0045292

Members (234):
Aar2, BC005624, Bcas2, Cactin, Ccdc12, Clns1a, Cwc15, Cwc22, Cwc22rt3, Dcps, Eif1, Exosc10, Gm22031, Gm22042, Gm22043, Gm22054, Gm22082, Gm22105, Gm22126, Gm22145, Gm22155, Gm22177, Gm22220, Gm22248, Gm22283,
Gm22317, Gm22350, Gm22361, Gm22456, Gm22472, Gm22507, Gm22513, Gm22534, Gm22656, Gm22658, Gm22713, Gm22738, Gm22739, Gm22741, Gm22809, Gm22810, Gm22826, Gm22847, Gm22866, Gm22868, Gm22945, Gm22978, Gm22979, Gm23000, Gm23021,
Gm23031, Gm23039, Gm23040, Gm23050, Gm23054, Gm23099, Gm23100, Gm23101, Gm23109, Gm23226, Gm23230, Gm23238, Gm23239, Gm23240, Gm23249, Gm23294, Gm23303, Gm23322, Gm23330, Gm23336, Gm23376, Gm23405, Gm23435, Gm23441, Gm23447,
Gm23458, Gm23464, Gm23467, Gm23470, Gm23485, Gm23494, Gm23497, Gm23509, Gm23510, Gm23511, Gm23518, Gm23540, Gm23664, Gm23680, Gm23686, Gm23692, Gm23727, Gm23735, Gm23737, Gm23738, Gm23741, Gm23796, Gm23838, Gm23845, Gm23850,
Gm23879, Gm23895, Gm23928, Gm23972, Gm23980, Gm24004, Gm24030, Gm24032, Gm24036, Gm24038, Gm24041, Gm24046, Gm24056, Gm24136, Gm24145, Gm24152, Gm24192, Gm24200, Gm24251, Gm24274, Gm24291, Gm24405, Gm24409, Gm24446, Gm24524,
Gm24526, Gm24547, Gm24621, Gm24622, Gm24624, Gm24626, Gm24671, Gm24691, Gm24725, Gm24788, Gm24831, Gm24833, Gm24890, Gm24922, Gm24924, Gm24929, Gm24940, Gm24977, Gm25004, Gm25005, Gm25097, Gm25115, Gm25124, Gm25130, Gm25134,
Gm25140, Gm25184, Gm25189, Gm25201, Gm25260, Gm25280, Gm25308, Gm25309, Gm25338, Gm25411, Gm25421, Gm25481, Gm25489, Gm25513, Gm25514, Gm25515, Gm25541, Gm25542, Gm25581, Gm25587, Gm25589, Gm25627, Gm25630, Gm25650, Gm25682,
Gm25699, Gm25704, Gm25721, Gm25728, Gm25730, Gm25785, Gm25796, Gm25818, Gm25831, Gm25926, Gm25938, Gm26007, Gm26044, Gm26046, Gm26057, Gm26110, Gm26121, Gm26126, Gm26146, Gm26150, Gm26244, Gm26249, Gm26263, Gm26264, Gm26312,
Gm26357, Gm26361, Gm26442, Gm26473, Gm26505, Ncbp2, Prpf39, Prpf4, Prpf40a, Prpf40b, Prpf4b, Prpf8, Psip1, Rbm17, Rbm22, Rnu11, Sart1, Sde2, Sf1, Sf3a1, Sf3a3, Sf3b1, Sfswap, Slu7, Snrpc,
Srsf1, Srsf12, Syf2, Upf1, Upf3a, Upf3b, Wbp4, Yju2, Yju2b
